Organism: Homo sapiens
Source: DrugCentral

Targets (7):
- GABRA1 (gamma-aminobutyric acid type A receptor subunit alpha1): modulator; mechanism of action; pKi 7.53; ion channel
- GABRA2 (gamma-aminobutyric acid type A receptor subunit alpha2): modulator; mechanism of action; pKi 7.53; ion channel
- GABRA3 (gamma-aminobutyric acid type A receptor subunit alpha3): modulator; mechanism of action; pKi 7.53; ion channel
- GABRA5 (gamma-aminobutyric acid type A receptor subunit alpha5): modulator; mechanism of action; pKi 7.53; ion channel
- GABRG1 (gamma-aminobutyric acid type A receptor subunit gamma1): modulator; mechanism of action; pKi 7.53; ion channel
- GABRG2 (gamma-aminobutyric acid type A receptor subunit gamma2): modulator; mechanism of action; pKi 7.53; ion channel
- GABRG3 (gamma-aminobutyric acid type A receptor subunit gamma3): modulator; mechanism of action; pKi 7.53; ion channel

Compound: remimazolam
